PD015149
Homo sapiens, Probes & Drugs

Targets (22):
- ALDH1A1 (aldehyde dehydrogenase 1 family member A1): biochemical pActivity 6.9
- ALOX15 (arachidonate 15-lipoxygenase): biochemical pActivity 4.8
- BLM (BLM RecQ like helicase): biochemical pActivity 4.3
- CYP1A2 (cytochrome P450 family 1 subfamily A member 2): biochemical pActivity 4.5
- CYP2C19 (cytochrome P450 family 2 subfamily C member 19): biochemical pActivity 5.0
- CYP2D6 (cytochrome P450 family 2 subfamily D member 6 (gene/pseudogene)): biochemical pActivity 4.8
- CYP3A4 (cytochrome P450 family 3 subfamily A member 4): biochemical pActivity 4.6
- FTL (ferritin light chain): biochemical pActivity 4.45
- GMNN (geminin DNA replication inhibitor): biochemical pActivity 4.65
- HIF1A (hypoxia inducible factor 1 subunit alpha): biochemical pActivity 4.6
- HPGD (15-hydroxyprostaglandin dehydrogenase): biochemical pActivity 4.8
- HSD17B10 (hydroxysteroid 17-beta dehydrogenase 10): biochemical pActivity 5.6
- KMT2A (lysine methyltransferase 2A): biochemical pActivity 5.45
- LEF: biochemical pActivity 4.5
- LMNA (lamin A/C): biochemical pActivity 4.62
- MAPK1 (mitogen-activated protein kinase 1): biochemical pActivity 4.6
- MAPT (microtubule associated protein tau): biochemical pActivity 5.12
- MEN1 (menin 1): biochemical pActivity 5.45
- MTOR (mechanistic target of rapamycin kinase): cellular pActivity 4.83
- PMP22 (peripheral myelin protein 22): biochemical pActivity 4.67
- THPO (thrombopoietin): biochemical pActivity 5.3
- TSHR (thyroid stimulating hormone receptor): biochemical pActivity 5.2
